Organism: Sus scrofa
Source: Gene Ontology annotations
Aspect: biological process
Evidence codes: IBA biological aspect of ancestor; IEA electronic annotation

Genes annotated directly (3):
- ARL8A (ADP ribosylation factor like GTPase 8A): involved in, IBA
- ARL8B (ADP ribosylation factor like GTPase 8B): involved in, IBA
- SNAPIN (SNAP associated protein): involved in, IBA

Genes annotated directly: involved in, IEA (7):
- CHMP4A (charged multivesicular body protein 4A)
- CHMP6 (charged multivesicular body protein 6)
- CHMP1A (charged multivesicular body protein 1A)
- CHMP5 (charged multivesicular body protein 5)
- CHMP2B (charged multivesicular body protein 2B)
- PLEKHM1 (pleckstrin homology and RUN domain containing M1)
- CHMP2A (charged multivesicular body protein 2A)

GO term: late endosome to lysosome transport
The directed movement of substances from late endosome to lysosome.
Identifier: GO:1902774
Parent terms: is a lysosomal transport
